Organism: Homo sapiens
Source: Enrichr library Pfam Domains 2019
Set type: genes whose proteins contain a domain or belong to a family
Resource: https://pfam.xfam.org/

Genes (9):
- EPB42 (erythrocyte membrane protein band 4.2)
- TGM1 (transglutaminase 1)
- TGM7 (transglutaminase 7)
- TGM3 (transglutaminase 3)
- TGM6 (transglutaminase 6)
- F13A1 (coagulation factor XIII A chain)
- TGM4 (transglutaminase 4)
- TGM2 (transglutaminase 2)
- TGM5 (transglutaminase 5)

Set: Transglut C
